Organism: Rattus norvegicus
Source: Rat Genome Database disease ontology annotations
Evidence codes: ISO sequence orthology

Genes annotated directly (6):
- Asip (agouti signaling protein): ISO from OMIM
- Eln (elastin): ISO PMID:8040608
- Ercc2 (ERCC excision repair 2, TFIIH core complex helicase subunit): ISO from CTD PMID:17470448
- Mmp9 (matrix metallopeptidase 9): susceptibility, ISO PMID:17346338
- Nfe2l2 (NFE2 like bZIP transcription factor 2): ISO PMID:18200051
- Vdr (vitamin D receptor): susceptibility, ISO PMID:19105801

Disease: Sunburn
An injury to the skin causing erythema, tenderness, and sometimes blistering and resulting from excessive exposure to the sun. The reaction is produced by the ultraviolet radiation in sunlight.
Identifier: DOID:9003386
Synonyms: Sunburns
Parent terms: is a photosensitivity disease; is a Burns
